Gene set: 11289099-Table1
Species: Homo sapiens
Database: Harmonizome dataset GeneSigDB Published Gene Signatures
Study: PMID:11289099
Link: http://genesigdb.org/genesigdb/signaturedetail.jsp?signatureId=11289099-Table1
Set type: PubMedID
Association: gene-PubMedID associations by PubMedID of publication reporting gene signature
Measurement: association by data aggregation

Genes (21):
IGHA1, IGFBP3, MMP3, CD74, JAG2, FOXN3, HINT1, UPP1, PHC2, PTPA, RPSA, COL1A2, SOCS3, JUN, TJP1, HMGN2, DENND2B, CCND1, LTBR, DCN, ISG20
